# PMC10493031__F5

Organism: Homo sapiens
Source: Harmonizome dataset PFOCR Pathway Figure Associations 2024
Set type: pathway
Association: protein-pathway associations extracted from figures in published literature
Measurement: association by literature curation

Schematic illustration of key molecular signaling pathways in metastasis (Pathway Figure Optical Character Recognition, )

Genes (19):
CD44 CTNNB1 CXCR4 EGFR FBXW7 HGF HOXC13 IGF1 KRAS L1CAM MACC1 MUC1 NTF4 PNMA5 REG1B TET2 TGM6 TIMP2 ZFP57

Study: PMC10493031
Link: https://pfocr.wikipathways.org/figures/PMC10493031__F5.html
